ZNF648 (zinc finger protein 648)
Homo sapiens, ChEA3 tissue library, brain

Content: genes co-expressed with the factor in samples of this tissue

Co-expressed genes (300):
RP3-522J7.5 OR2G1P GAPDHP15 CTSLP6 RP11-72H11.1 KRT8P1 NF1P10 MTND1P27 HSD17B3 CXCL11 OR52E7P AC136352.2 RP11-341D18.6 CRYBB1 RP11-474L11.3 NF1P9 CTD-2200P10.1 MICOS10P2 KLC4 ATP5MGP3 GAPDHP45 RP11-56B16.2 SUB1P3 PRSS36 HNF4G
AC005838.2 RP11-831F12.3 RP11-54P19.1 CYP2C56P RP11-125H8.1 RP11-73M18.11 AC090774.2 RP11-313I2.13 CTD-2160D9.1 ALG10 RP11-478C6.5 AC098614.1 RP11-216N21.1 GALNT12 RP11-697G4.4 RP11-506B6.7 YTHDF1P1 HERC6 RP11-403B2.10 GLULP3 RP11-7D5.2 RPL12P25 DEPTOR RPL12P21 HNRNPA1P10
IGSF1 MCRIP2P1 GOLGA8G RP11-231E6.3 PRAC1 GPR146 KRT18P42 PHTF2 TAF1 TPI1P4 CSNK1A1 TBPL2 HYAL4 VN1R46P SCTR RP11-356C4.6 SLC5A10 NCAPD2P1 CCDC144NL FTH1P10 GUSBP6 CLDN5 RP11-80I15.1 RPSAP44 SMKR1
PRDX4P1 SLC31A1 CD247 RP11-195F19.29 PRDX2P1 KLHL23 SRL RCBTB2 RP11-118F2.2 SAPCD1 SETP8 ARGFX RCC2P5 TENT5D NDUFA3P1 PCDHB15 RPL7AP2 PCDHGB7 RP11-269C4.1 HNRNPA1P70 RP11-262D11.2 COCH SNTB2 SETP17 NOX5
ILKAP SLC35D1 ENPP7P10 NEMP1 CKM GS1-124K5.2 XXBAC-B444P24.10 UGT3A2 CTB-162E12.1 TBL1X RPL12P23 SEPHS1P6 GTF2IP9 ZNF592 NAA16 AC005822.1 RPS23P1 SUMO2P10 PKP4P1 CTD-2224J9.8 CLEC4A GAPDHP24 HTR1D TAS2R20 RP11-395C3.1
PROX2 TAF8 FTH1P3 TGFBR3 GUSBP9 FRZB RPL23AP35 CTSLP1 ACTG1P10 ROR1 AP002884.2 RPL8P2 SPDYE18 ELOCP3 FTLP5 RWDD2A RP11-164C12.1 RP11-814E24.3 RP4-566D2.1 KLHL26 GALT FAM27B TK2 FNTAP1 MTND5P12
PYM1 HIBADH MVB12A AC018880.1 RPS16P9 RP11-496H1.1 TLE3 ZNF597 AC007325.1 REM2 ASMTL FAM78A DSC2 SH2D3A RP11-259F16.3 EEF1GP1 APOBEC2 DARS1 ESRRAP2 ATG2A ZSCAN21 RP11-140L24.3 CNN2P4 BST2 CLDN15
SPAG4 GLUD1P3 TRIB1 BHMT RPL5P4 SEMA6A NPIPA2 RPL18AP2 AC005017.2 CLEC16A FZD3 FKBP7 ATP6V1B1 C19orf81 TPM3P3 ZC3H12A VPS33B C18orf54 SOX7 PGGHG HNRNPA1P67 SGPP2 SH3GL1P2 SNX8 TEFM
RP11-561B11.1 SETSIP HNRNPA1P39 PCCA SCAI AL021546.6 SCAMP3 RP1-138B7.4 CPS1 BMP2KL NR6A1 DDX12P FDPSP8 RP11-472I20.6 STAG3L1 SWI5 FOLH1B PRIMPOL EIF2S3 CABP5 AC074117.13 TRIM45 PRTG ZNF253 RND2
NKD1 STAG3L4 APOBEC3F RP11-473O4.1 PMPCA SHROOM3 HEPH KHDC4 TCP11X1 KLK7 RPL36AP55 EHD1 IGFBP5 BCO2 EIF3IP1 RP11-393N4.2 TAS2R6P RIPK1 SFXN1 GPAA1P2 SLC24A5 TRIP13 CDK2 FZD5 RP11-1110J8.1
CYBA CAGE1 ADAMTS20 RP5-1049G16.4 CCDC28A NPM1P45 IRX2-DT SF3B4 MIER1 PRXL2C ZNF586 SLC10A1 LL0XNC01-131B10.2 OLIG3 ACTG1P19 TTLL10 CIMAP1B CRIP1 CTC-484M2.1 SLC34A2 CAPN6 SPDYE4 SNTG2 RPL7AP3 FAM13A
PKIB BACC1 BCHE AP002381.2 DYDC2 PAX8 RP11-244F12.1 MDK MPI THAP12P7 AC091633.2 RPL21P129 CD2AP L1TD1 FEZF1 RP11-885L14.1 ZNF681 AMH SCAND1 UCN3 RP4-562J12.1 BLOC1S5-TXNDC5 CHRM5 HAGH RPL7P52
